Organism: Bos taurus
Source: Gene Ontology annotations
Aspect: cellular component
Evidence codes: IEA electronic annotation

Genes annotated directly: is active in, IEA (11):
- FBXO45 (F-box protein 45)
- NEDD4 (NEDD4 E3 ubiquitin protein ligase)
- KIF5B (kinesin family member 5B)
- FABP5 (fatty acid binding protein 5)
- SENP7 (SUMO specific peptidase 7)
- FUS (FUS RNA binding protein)
- PIAS1 (protein inhibitor of activated STAT 1)
- SENP5 (SUMO specific peptidase 5)
- PIAS3 (protein inhibitor of activated STAT 3)
- GNAQ (G protein subunit alpha q)
- HTT (huntingtin)

GO term: postsynaptic cytosol
The region of the cytosol consisting of all cytosol that is part of the postsynapse.
Identifier: GO:0099524
Parent terms: is a cytosol; part of postsynapse
